Mycobacterium tuberculosis str. Erdman = ATCC 35801: curated Gene Ontology annotations
Source: UniProt-GOA
Evidence codes: EXP inferred from experiment; IDA direct assay; IMP mutant phenotype; ISS sequence or structural similarity

2-methylcitrate dehydratase activity (molecular function, GO:0047547)
- ERDMAN_1266 (2-methylcitrate dehydratase): enables, IDA PMID:16689789; enables, IMP PMID:16689789

2-methylcitrate synthase activity (molecular function, GO:0050440)
- gltA1 (2-methylcitrate synthase): enables, IDA PMID:16689789

aconitate hydratase activity (molecular function, GO:0003994)
- ERDMAN_1266: enables, ISS

citrate synthase activity (molecular function, GO:0036440)
- gltA1: enables, IDA PMID:16689789

isocitrate lyase activity (molecular function, GO:0004451)
- aceAb (Isocitrate lyase 2): enables, EXP PMID:16689789
- icl1 (Isocitrate lyase 1): enables, EXP PMID:16689789

methylisocitrate lyase activity (molecular function, GO:0046421)
- aceAb: enables, EXP PMID:16689789
- icl1: enables, EXP PMID:16689789

cytoplasm (cellular component, GO:0005737)
- kasA (3-oxoacyl-[acyl-carrier-protein] synthase 1): located in, ISS

propionate catabolic process (biological process, GO:0019543)
- gltA1: involved in, IDA PMID:16689789
- ERDMAN_1266: involved in, IDA PMID:16689789; involved in, IMP PMID:16689789
